HMDB Metabolites of Enzymes
Organism: Homo sapiens
Source: Harmonizome
Biomolecular interactions between metabolites and proteins, such as processing enzymes, curated from literature

## Rasagiline
Genes: BCL2, CYP1A2, MAOB

## Pentazocine
A benzazocine that has formula C19H27NO. (Chemical Entities of Biological Interest Ontology, CHEBI_7982)
Genes: OPRK1, OPRM1, SIGMAR1

## Chlorthalidone
An isoindole that has formula C14H11ClN2O4S. (Chemical Entities of Biological Interest Ontology, CHEBI_3654)
Genes: SLC12A1

## CL(22:6(4Z,7Z,10Z,13Z,16Z,19Z)/20:3(5Z,8Z,11Z)/18:2(9Z,12Z)/18:1(11Z))
Genes: APOH, CRLS1, LCLAT1

## Biperiden
Genes: ABCB1, CHRM1, CHRNA2, CYP2D6

## Benzonatate
The ester obtained by formal condensation of 4-butylaminobenzoic acid with nonaethylene glycol monomethyl ether. Structurally related to procaine and benzocaine, it has an anaesthetic effect on the stretch sensors in the lungs, and is used as a non-narcotic cough suppressant. (Chemical Entities of Biological Interest Ontology, CHEBI_3032)
Genes: SCN5A

## Thromboxane
A class of oxygenated oxane derivatives, originally derived from prostaglandin precursors in platelets, that stimulate aggregation of platelets and constriction of blood vessels. (Chemical Entities of Biological Interest Ontology, CHEBI_26995)
Genes: TBXA2R, TBXAS1

## Perhexiline
Genes: CPT1A, CPT2, CYP2B6, CYP2D6, CYP3A4

## Cephalexin
A semisynthetic first-generation cephalosporin antibiotic having methyl and beta-(2R)-2-amino-2-phenylacetamido groups at the 3- and 7- of the cephem skeleton, respectively. It is effective against both Gram-negative and Gram-positive organisms, and is used for treatment of infections of the skin, respiratory tract and urinary tract. (Chemical Entities of Biological Interest Ontology, CHEBI_3534)
Genes: CYP2D6, CYP3A4, SLC15A1, SLC15A2, SLC22A5, SLC22A6

## PG(18:2(9Z,12Z)/18:3(6Z,9Z,12Z))
Genes: LPGAT1

## Diflunisal
An organofluorine compound comprising salicylic acid having a 2,4-difluorophenyl group at the 5-position. (Chemical Entities of Biological Interest Ontology, CHEBI_39669)
Genes: PTGS1, PTGS2, SLC22A6, UGT1A8

## 5'-Methylthioadenosine
Genes: MTAP, SMS, SRM

## Tolazamide
Genes: KCNJ1

## Treprostinil
Genes: P2RY12, PPARD, PTGIR

## (24S)-7alpha,24-Dihydroxycholesterol
A 7alpha,24-dihydroxycholesterol that has formula C27H46O3. (Chemical Entities of Biological Interest Ontology, CHEBI_37640)
Genes: HSD3B7

## Allylestrenol
Genes: CYP3A4, ESR1, PGR

## Ixabepilone
Genes: CYP3A4, TUBB3

## (+)-(1R,2R)-1,2-Diphenylethane-1,2-diol
A hydrobenzoin that has formula C14H14O2. (Chemical Entities of Biological Interest Ontology, CHEBI_50014)
Genes: EPHX1

## LysoPE(0:0/14:1(9Z))
Genes: ENPP2

## Brinzolamide
Genes: CA1, CA2, CA4, CA5A, CYP3A4

## LysoPE(20:2(11Z,14Z)/0:0)
Genes: ENPP2

## CDP-DG(18:1(11Z)/18:1(11Z))
Genes: CDIPT, CDS1, CDS2, PGS1

## Tolazoline
Genes: ADRA1A, ADRA2A, HRH1

## LysoPE(0:0/22:6(4Z,7Z,10Z,13Z,16Z,19Z))
Genes: ENPP2

## Methohexital
A barbiturate, the structure of which is that of barbituric acid substituted at N-1 by a methyl group and at C-5 by allyl and 1-methylpent-2-ynyl groups. (Chemical Entities of Biological Interest Ontology, CHEBI_102216)
Genes: GABRA1

## Physostigmine
An indole alkaloid that has formula C15H21N3O2. (Chemical Entities of Biological Interest Ontology, CHEBI_27953)
Genes: ACHE

## Arecoline
A tetrahydropyridine that is 1,2,5,6-tetrahydropyridine with a methyl group at position 1, and a methoxycarbonyl group at position 3. An alkaloid found in the areca nut, it acts as an agonist of muscarinic acetylcholine. (Chemical Entities of Biological Interest Ontology, CHEBI_2814)
Genes: CHRM1

## Geranyl-PP
Genes: COQ2, FDPS, GGPS1

## Mitiglinide
Genes: ABCC8, PPARG, UGT1A3, UGT2B7

## Nitroglycerin
A nitroglycerol that is glycerol in which the hydrogen atoms of all three hydroxy groups are replaced by nitro groups. It acts as a prodrug, releasing nitric oxide to open blood vessels and so alleviate heart pain. (Chemical Entities of Biological Interest Ontology, CHEBI_28787)
Genes: ALDH2, NPR1

